# postsynaptic specialization membrane

Organism: Danio rerio
Source: Gene Ontology annotations
Aspect: cellular component
Evidence codes: IBA biological aspect of ancestor

The membrane component of the postsynaptic specialization. This is the region of the postsynaptic membrane in which the population of neurotransmitter receptors involved in synaptic transmission are concentrated.

Genes annotated directly: is active in, IBA (12):
chrna10a, chrna10b, chrnb2, chrnb4, chrnb5a, chrne, chrng, glra1, glra3, glra4a, nlgn2a, nlgn4xa

Further genes annotated to more specific terms (61):
- elfn2a (extracellular leucine rich repeat and fibronectin type III domain containing 2a)
- clstn2a (calsyntenin 2a)
- grik6 (glutamate receptor, ionotropic, kainate 6)
- lrrc4ba (leucine rich repeat containing 4Ba)
- cacng8b (calcium voltage-gated channel auxiliary subunit gamma 8b)
- plppr4a (phospholipid phosphatase related 4a)
- dlg2 (discs large MAGUK scaffold protein 2)
- gria2a (glutamate ionotropic receptor AMPA type subunit 2a)
- grik5 (glutamate ionotropic receptor kainate type subunit 5)
- iqsec3a (IQ motif and Sec7 domain ArfGEF 3a)
- abhd17c (abhydrolase domain containing 17C, depalmitoylase)
- grid2 (glutamate ionotropic receptor delta type subunit 2)
- cacng3b (calcium voltage-gated channel auxiliary subunit gamma 3b)
- clstn1 (calsyntenin 1)
- grin1b (glutamate ionotropic receptor NMDA type subunit 1b)
- grin1a (glutamate ionotropic receptor NMDA type subunit 1a)
- neto1l (neuropilin (NRP) and tolloid (TLL)-like 1, like)
- sorcs2 (sortilin-related VPS10 domain containing receptor 2)
- dlg1b (discs large MAGUK scaffold protein 1b)
- abhd17ab (abhydrolase domain containing 17A, depalmitoylase b)
- si:ch211-264f5.8 (si:ch211-264f5.8)
- elfn1b (extracellular leucine rich repeat and fibronectin type III domain containing 1b)
- grid1a (glutamate ionotropic receptor delta type subunit 1a)
- grik3 (glutamate ionotropic receptor kainate type subunit 3)
- cacna1c (calcium voltage-gated channel subunit alpha1 C)
- lrrc4.2 (leucine rich repeat containing 4.2)
- elfn1a (extracellular leucine rich repeat and fibronectin type III domain containing 1a)
- grm1b (glutamate metabotropic receptor 1b)
- grin2bb (glutamate ionotropic receptor NMDA type subunit 2B b)
- cacng4b (calcium voltage-gated channel auxiliary subunit gamma 4b)
- cacng7a (calcium voltage-gated channel auxiliary subunit gamma 7a)
- dagla (diacylglycerol lipase, alpha)
- cacng2b (calcium voltage-gated channel auxiliary subunit gamma 2b)
- dlg4b (discs large MAGUK scaffold protein 4b)
- cacng8a (calcium voltage-gated channel auxiliary subunit gamma 8a)
- clstn3 (calsyntenin 3)
- neto2a (neuropilin (NRP) and tolloid (TLL)-like 2a)
- cacng5a (calcium voltage-gated channel auxiliary subunit gamma 5a)
- grik1b (glutamate ionotropic receptor kainate type subunit 1b)
- grin3ba (glutamate ionotropic receptor NMDA type subunit 3B a)
- grin3bb (glutamate ionotropic receptor NMDA type subunit 3B b)
- grin2aa (glutamate ionotropic receptor NMDA type subunit 2A a)
- iqsec3b (IQ motif and Sec7 domain ArfGEF 3b)
- clstn2b (calsyntenin 2b)
- grik4 (glutamate ionotropic receptor kainate type subunit 4)
- grik2 (glutamate ionotropic receptor kainate type subunit 2)
- slitrk3b (SLIT and NTRK-like family, member 3b)
- lrrc4.1 (leucine rich repeat containing 4.1)
- adam22 (ADAM metallopeptidase domain 22)
- grik1a (glutamate ionotropic receptor kainate type subunit 1a)
- lrrc4bb (leucine rich repeat containing 4Bb)
- grm1a (glutamate metabotropic receptor 1a)
- grid1b (glutamate ionotropic receptor delta type subunit 1b)
- gria3b (glutamate ionotropic receptor AMPA type subunit 3b)
- neto2b (neuropilin (NRP) and tolloid (TLL)-like 2b)
- si:ch211-251b21.1 (si:ch211-251b21.1)
- lrrc4cb (leucine rich repeat containing 4C, genome duplicate b)
- dlg1a (discs large MAGUK scaffold protein 1a)
- slitrk1 (SLIT and NTRK like family member 1)
- grin2ca (glutamate receptor, ionotropic, N-methyl D-aspartate 2Ca)
- abhd17aa (abhydrolase domain containing 17A, depalmitoylase a)

Identifier: GO:0099634
Parent terms: is a synaptic membrane; part of postsynaptic membrane; part of postsynaptic specialization
Child terms with annotated genes: postsynaptic density membrane (61)
